DDX19A (Homo sapiens): relations recorded in curated interaction databases

DDX19A interacts with ALK (IntAct/BioGRID) [PMID 35384245]; AR (BioGRID) [PMID 28611094]; AXL (IntAct/BioGRID) [PMID 35384245]; BCAR1 (BioGRID) [PMID 33001583]; BET1 (IntAct/BioGRID) [PMID 29568061]; BIRC3 (BioGRID) [PMID 30948266]; CCDC8 (BioGRID) [PMID 24711643]; CDC5L (IntAct/BioGRID) [PMID 20467437]; CFTR (IntAct) [PMID 35156780, 36012204]; CLEC16A (BioGRID) [PMID 36538041]; CLEC4D (BioGRID) [PMID 34709727]; CLEC4E (BioGRID) [PMID 34709727]; CTIF (IntAct/BioGRID) [PMID 26186194, 28514442, 32296183, 33961781]; CUL4A (BioGRID) [PMID 32235678]; DDX19B (IntAct/BioGRID) [PMID 26186194, 28514442, 33961781]; DDX25 (IntAct/BioGRID) [PMID 26186194, 28514442, 33961781]; EIF4E (BioGRID) [PMID 26344197]; EXD2 (BioGRID) [PMID 32877691]; FGFR1 (IntAct/BioGRID) [PMID 35384245]; FGFR3 (IntAct/BioGRID) [PMID 35384245]; FLT1 (IntAct/BioGRID) [PMID 35384245]; FLT3 (IntAct/BioGRID) [PMID 35384245]; FLT4 (IntAct/BioGRID) [PMID 35384245]; FUBP1 (BioGRID) [PMID 22863883]; G3BP1 (BioGRID) [PMID 26777405].
DDX19A interacts with HDAC6 (IntAct/BioGRID) [PMID 23752268]; HMGB3 (BioGRID) [PMID 22863883]; HSCB (IntAct/BioGRID) [PMID 28380382]; HSD17B10 (IntAct/BioGRID) [PMID 29128334]; HTRA4 (IntAct/BioGRID) [PMID 31470122]; LIG4 (BioGRID) [PMID 22990118]; LMTK2 (IntAct/BioGRID) [PMID 35384245]; MAPT (IntAct) [PMID 35063084]; MAX (BIND) [PMID 12808131]; MDFI (IntAct/BioGRID/HPRD) [PMID 16189514]; MERTK (IntAct/BioGRID) [PMID 35384245]; MIF4GD (IntAct/BioGRID) [PMID 16189514, 25416956, 28514442, 31515488, 32296183, 33961781]; MRI1 (BioGRID) [PMID 35831314]; MYC (BioGRID) [PMID 29467282]; NIF3L1 (BioGRID) [PMID 26344197]; NME1 (BioGRID) [PMID 34133714]; NR2C2 (BioGRID) [PMID 30463901]; NR3C1 (BioGRID) [PMID 28611094]; NR4A1 (BioGRID) [PMID 33087562]; NTRK1 (BioGRID) [PMID 25921289]; NUP214 (IntAct/BioGRID) [PMID 26186194, 28514442, 33961781]; NUP35 (BioGRID) [PMID 32344865]; NUP62 (IntAct/BioGRID) [PMID 26186194, 28514442]; NUP88 (IntAct/BioGRID) [PMID 26186194, 28514442, 33961781]; NXF1 (BioGRID) [PMID 22658674, 22939629].
DDX19A interacts with OAT (BioGRID) [PMID 35831314]; PABPC1 (BioGRID) [PMID 26344197]; PHB1 (BioGRID) [PMID 27025967]; PLEKHA4 (BioGRID) [PMID 31091453]; PRKN (BioGRID) [PMID 35256949, 35509820]; RAB11A (IntAct/BioGRID) [PMID 29568061]; RAB9A (IntAct/BioGRID) [PMID 29568061]; ROS1 (IntAct/BioGRID) [PMID 35384245]; SEPHS1 (BioGRID) [PMID 26344197]; SFXN1 (IntAct/BioGRID) [PMID 29568061]; SH3BGRL (IntAct/BioGRID) [PMID 31980649]; SMARCAD1 (BioGRID) [PMID 21549307]; SMARCB1 (IntAct) [PMID 30108113]; SNAI1 (BioGRID) [PMID 29331416]; SNW1 (IntAct/BioGRID) [PMID 20467437]; SPRTN (BioGRID) [PMID 33567341]; SPTAN1 (BioGRID) [PMID 22939629]; SPTBN1 (BioGRID) [PMID 22939629]; STYXL1 (BioGRID) [PMID 28675297]; TAF6L (HPRD) [PMID 16189514]; TMPRSS11B (BioGRID) [PMID 34709727]; TMPRSS2 (BioGRID) [PMID 34709727]; TOMM22 (IntAct/BioGRID) [PMID 29568061]; TRIM28 (BioGRID) [PMID 29955894]; TRIM67 (BioGRID) [PMID 36215168].
DDX19A interacts with TRUB1 (BioGRID) [PMID 35831314]; WDR12 (BioGRID) [PMID 26344197]; XPO1 (BioGRID) [PMID 22939629, 26344197, 26673895]; ZRANB1 (BioGRID) [PMID 35944360].